# GSE1

Organism: Homo sapiens
Source: miEAA, miRTarBase mature

microRNAs (20):
hsa-miR-1236-5p hsa-miR-1913 hsa-miR-27a-3p hsa-miR-27b-3p hsa-miR-29c-5p hsa-miR-324-3p hsa-miR-331-3p hsa-miR-335-5p hsa-miR-361-3p hsa-miR-4313 hsa-miR-4773 hsa-miR-4775 hsa-miR-489-3p hsa-miR-513a-5p hsa-miR-548av-3p hsa-miR-548g-3p hsa-miR-5586-3p hsa-miR-5687 hsa-miR-759 hsa-miR-769-5p
